# PMC10363146-41598 2023 38681 MOESM1 ESM.pdf-320-ETS2 ETS2

Organism: Homo sapiens
Source: Enrichr library Rummagene transcription factors
Set type: gene sets mined from supplementary tables of open-access papers
Resource: https://rummagene.com/

Genes (31):
- ABCE1 (ATP binding cassette subfamily E member 1)
- AMMECR1L (AMMECR1 like)
- CAVIN2 (caveolae associated protein 2)
- CSGALNACT2 (chondroitin sulfate N-acetylgalactosaminyltransferase 2)
- CXCL1 (C-X-C motif chemokine ligand 1)
- CXCL2 (C-X-C motif chemokine ligand 2)
- CXCL3 (C-X-C motif chemokine ligand 3)
- DDX50 (DExD-box helicase 50)
- DENND5A (DENN domain containing 5A)
- DUSP14 (dual specificity phosphatase 14)
- GIMAP5 (GTPase, IMAP family member 5)
- GNA13 (G protein subunit alpha 13)
- GPR176 (G protein-coupled receptor 176)
- GPR183 (G protein-coupled receptor 183)
- HBB (hemoglobin subunit beta)
- HBD (hemoglobin subunit delta)
- LIF (LIF interleukin 6 family cytokine)
- NOTCH4 (notch receptor 4)
- NR4A3 (nuclear receptor subfamily 4 group A member 3)
- PIEZO1 (piezo type mechanosensitive ion channel component 1 (Er blood group))
- PTPN12 (protein tyrosine phosphatase non-receptor type 12)
- RAI14 (retinoic acid induced 14)
- RELB (RELB proto-oncogene, NF-kB subunit)
- RGL1 (ral guanine nucleotide dissociation stimulator like 1)
- SLC25A32 (solute carrier family 25 member 32)
- SMTN (smoothelin)
- TNFRSF10A (TNF receptor superfamily member 10a)
- TNFRSF10B (TNF receptor superfamily member 10b)
- TNFRSF10C (TNF receptor superfamily member 10c)
- TNFRSF10D (TNF receptor superfamily member 10d)
- ZBTB21 (zinc finger and BTB domain containing 21)

Study: PMC10363146
